GO term: response to potassium ion
Species: Pseudomonas aeruginosa PAO1
Database: Gene Ontology annotations
Description: Any process that results in a change in state or activity of a cell or an organism (in terms of movement, secretion, enzyme production, gene expression, etc.) as a result of a potassium ion stimulus.
Identifier: GO:0035864
Synonyms: response to K+ ion; response to potassium
Parent terms: is a response to metal ion
Aspect: biological process
Evidence codes: IBA biological aspect of ancestor

Genes annotated directly (1):
- PA5178 (hypothetical protein): involved in, IBA
